GO term: regulation of DNA-templated DNA replication
Species: Saccharomyces cerevisiae S288C
Database: Gene Ontology annotations
Description: Any process that modulates the rate, frequency, or extent of DNA-templated DNA replication, the process in which new strands of DNA are synthesized.
Identifier: GO:0090329
Synonyms: regulation of DNA-dependent DNA replication
Parent terms: is a regulation of DNA replication
Regulates: regulates DNA-templated DNA replication
Child terms with annotated genes: regulation of DNA-templated DNA replication initiation (28); regulation of nuclear cell cycle DNA replication (12); regulation of mitochondrial DNA replication (3); negative regulation of DNA-templated DNA replication (10); positive regulation of DNA-templated DNA replication (10); regulation of DNA replication termination (2)
Aspect: biological process
Evidence codes: IGI genetic interaction

Genes annotated directly (1):
- SAK1 (serine/threonine protein kinase SAK1): involved in, IGI with POL1 PMID:9341678

Further genes annotated to more specific terms (47):
BRE1, CDC16, CDC28, CDC6, CHD1, CHL1, CSM3, CTF4, CTI6, DBF4, DEP1, DPB11, EAF3, FKH1, FKH2, FOB1, HOG1, HST1, IPI1, IPI3, MCM5, MEC1, MHR1, MRC1, MSH2,
MSH3, MSH6, NTG1, RAD9, RCO1, RFM1, RIF1, RIM1, RIX1, RPD3, RRM3, RSC3, SET2, SFH1, SIN3, SLD2, SLD3, SLD7, SUM1, TAH11, TOF1, TOP2
